Phenotype: Valgus hand deformity
Species: Homo sapiens
Database: Human Phenotype Ontology gene annotations
Identifier: HP:0006228
Parent terms: is a Abnormal hand morphology

Genes with this phenotype in their diseases (1):
- GDF5 (growth differentiation factor 5): acromesomelic dysplasia 2A (OMIM:200700)
